GO term: CTP biosynthetic process
Species: Nakaseomyces glabratus CBS 138
Database: Gene Ontology annotations
Description: The chemical reactions and pathways resulting in the formation of CTP, cytidine 5'-triphosphate.
Identifier: GO:0006241
Synonyms: CTP anabolism; CTP biosynthesis; CTP formation; CTP synthesis
Parent terms: is a nucleoside triphosphate biosynthetic process; is a pyrimidine ribonucleoside triphosphate biosynthetic process; is a pyrimidine ribonucleotide biosynthetic process; is a CTP metabolic process
Aspect: biological process
Evidence codes: IEA electronic annotation

Genes annotated directly (1):
- CAGL0M13277g: acts upstream of or within, IEA
